Gene-disease associations from all sources, text mining included, DisGeNET
Organism: Homo sapiens
Each line gives the genes, then the name.

SCNN1A -> LIDDLE SYNDROME 3
LIG4, XRCC4 -> LIG4 Syndrome
HNRNPDL -> LIMB-GIRDLE MUSCULAR DYSTROPHY, TYPE 1G (disorder)
COX7B -> LINEAR SKIN DEFECTS WITH MULTIPLE CONGENITAL ANOMALIES 2
NDUFB11 -> LINEAR SKIN DEFECTS WITH MULTIPLE CONGENITAL ANOMALIES 3
FLAD1 -> LIPID STORAGE MYOPATHY DUE TO FLAVIN ADENINE DINUCLEOTIDE SYNTHETASE DEFICIENCY
PLIN1 -> LIPODYSTROPHY, FAMILIAL PARTIAL, TYPE 4
CIDEC -> LIPODYSTROPHY, FAMILIAL PARTIAL, TYPE 5
LIPE, LIPE-AS1 -> LIPODYSTROPHY, FAMILIAL PARTIAL, TYPE 6
LMNB2 -> LIPODYSTROPHY, PARTIAL, ACQUIRED, SUSCEPTIBILITY TO
MEN1 -> LIPOMA, SOMATIC
APOE, FCER1G, LDLR, IGAN1, HLP -> LIPOPROTEIN GLOMERULOPATHY
LPL -> LIPOPROTEIN LIPASE (OLBIA) PHENOTYPE
LIPT1, MITD1 -> LIPOYLTRANSFERASE 1 DEFICIENCY
NDE1 -> LISSENCEPHALY 4
LAMB1, DLD -> LISSENCEPHALY 5
KATNB1 -> LISSENCEPHALY 6 WITH MICROCEPHALY
CDK5 -> LISSENCEPHALY 7 WITH CEREBELLAR HYPOPLASIA
TMTC3 -> LISSENCEPHALY 8
RELN -> LISSENCEPHALY SYNDROME, NORMAN-ROBERTS TYPE
TRMU -> LIVER FAILURE, INFANTILE, TRANSIENT
LMNA -> LMNA-related cardiocutaneous progeria syndrome
SMAD3 -> LOEYS-DIETZ SYNDROME 3
TGFB2, TGFB3, IFT43 -> LOEYS-DIETZ SYNDROME 4
KCNQ1 -> LONG QT SYNDROME 1, ACQUIRED, SUSCEPTIBILITY TO
KCNQ1 -> LONG QT SYNDROME 1, RECESSIVE
KCNQ1, KCNH2 -> LONG QT SYNDROME 1/2, DIGENIC (disorder)
KCNJ5 -> LONG QT SYNDROME 13
CALM1 -> LONG QT SYNDROME 14
CALM2 -> LONG QT SYNDROME 15
KCNH2 -> LONG QT SYNDROME 2, ACQUIRED, SUSCEPTIBILITY TO
SCN5A, KCNH2 -> LONG QT SYNDROME 2/3, DIGENIC
CAV3, KCNH2 -> LONG QT SYNDROME 2/9, DIGENIC
SCN5A -> LONG QT SYNDROME 3, ACQUIRED, SUSCEPTIBILITY TO (finding)
SCN5A, KCNE2 -> LONG QT SYNDROME 3/6, DIGENIC Disorder
KCNE1 -> LONG QT SYNDROME 5
KCNE1 -> LONG QT SYNDROME 5, ACQUIRED, SUSCEPTIBILITY TO
CAV3, SSUH2, EPHA3, SCN5A -> LONG QT SYNDROME 9 (disorder)
KCNH2 -> LONG QT SYNDROME, BRADYCARDIA-INDUCED
HTT -> LOPES-MACIEL-RODAN SYNDROME
